assembly of apicomedial cortex actomyosin
Drosophila melanogaster, Gene Ontology annotations

A process which results in the assembly or arrangement of constituent parts apicomedial cortex actomyosin.

Identifier: GO:0106036
Parent terms: is a cortical actin cytoskeleton organization; is a actomyosin structure organization
Aspect: biological process
Evidence codes: IDA direct assay; IMP mutant phenotype

Genes annotated directly (3):
- crb (crumbs): involved in, IMP PMID:28263180
- dia (diaphanous): involved in, IDA PMID:28263180
- Rok (Rho kinase): involved in, IDA PMID:23831726; IMP PMID:28263180
